Organism: Xenopus laevis
Source: Gene Ontology annotations
Aspect: biological process
Evidence codes: IEA electronic annotation; IMP mutant phenotype

Genes annotated directly (1):
- gpr4l.L (G protein-coupled receptor 4 like gene 1 L homeolog): acts upstream of or within, IMP PMID:15930112

Genes annotated directly: acts upstream of or within, IEA (4):
- epb41.L (erythrocyte membrane protein band 4.1 L homeolog)
- epb41.S (erythrocyte membrane protein band 4.1 S homeolog)
- epb41l2.L (erythrocyte membrane protein band 4.1-like 2 L homeolog)
- epb41l3.L (erythrocyte membrane protein band 4.1-like 3 L homeolog)

GO term: cortical actin cytoskeleton organization
A process that is carried out at the cellular level which results in the assembly, arrangement of constituent parts, or disassembly of actin-based cytoskeletal structures in the cell cortex, i.e. just beneath the plasma membrane.
Identifier: GO:0030866
Synonyms: actin cortex stabilization; cortical actin cytoskeleton organisation; cortical actin cytoskeleton stabilization
Parent terms: is a actin cytoskeleton organization; is a cortical cytoskeleton organization
